Organism: Candida albicans SC5314
Source: Gene Ontology annotations
Aspect: molecular function
Evidence codes: IBA biological aspect of ancestor

Genes annotated directly (1):
- ZWF1: enables, IBA

GO term: glucose-6-phosphate dehydrogenase activity
Catalysis of the reaction: D-glucose 6-phosphate + NADP+ = D-glucono-1,5-lactone 6-phosphate + NADPH + H+.
Identifier: GO:0004345
Synonyms: 6-phosphoglucose dehydrogenase activity; D-glucose 6-phosphate dehydrogenase activity; G6PDH; glucose 6-phosphate dehydrogenase (NADP) activity; glucose-6-phosphate 1-dehydrogenase activity; NADP-dependent glucose 6-phosphate dehydrogenase activity
Parent terms: is a oxidoreductase activity, acting on the CH-OH group of donors, NAD or NADP as acceptor
